Abnormal thorax morphology
Homo sapiens, Human Phenotype Ontology gene annotations

Any abnormality of the thorax (the region of the body formed by the sternum, the thoracic vertebrae and the ribs).

Identifier: HP:0000765
Synonyms: Abnormality of the chest; Abnormality of the thorax; Structural abnormality of the chest wall
Parent terms: is a Abnormal axial skeleton morphology
Child terms with annotated genes: Abnormal sternum morphology (497); Abnormal scapula morphology (189); Abnormal clavicle morphology (117); Abnormal rib cage morphology (413); Abnormal shoulder morphology (106); Thoracic hypoplasia (160); Aplasia/Hypoplasia involving bones of the thorax (197); Short thorax (51); Thoracoabdominal wall defect (1); Abnormal thoracic spine morphology (112)
Further genes annotated only to more specific terms: 906

Genes with this phenotype in their diseases (49):
- ABCA3 (ATP binding cassette subfamily A member 3): Pediatric acute respiratory distress syndrome (ORPHA:685082, frequent)
- ABCC6 (ATP binding cassette subfamily C member 6): Pseudoxanthoma elasticum (ORPHA:758, occasional)
- ACTA1 (actin alpha 1, skeletal muscle): Intermediate nemaline myopathy (ORPHA:171433, frequent); Severe congenital nemaline myopathy (ORPHA:171430, frequent)
- ANTXR1 (ANTXR cell adhesion molecule 1): GAPO syndrome (ORPHA:2067, frequent)
- ARVCF (ARVCF delta catenin family member): 22q11.2 deletion syndrome (ORPHA:567, occasional)
- BAP1 (BRCA1 associated deubiquitinase 1): Pleural mesothelioma (ORPHA:50251, frequent)
- COMT (catechol-O-methyltransferase): 22q11.2 deletion syndrome (ORPHA:567, occasional)
- CPLX1 (complexin 1): Wolf-Hirschhorn syndrome (ORPHA:280, frequent)
- CTBP1 (C-terminal binding protein 1): Wolf-Hirschhorn syndrome (ORPHA:280, frequent)
- CYP21A2 (cytochrome P450 family 21 subfamily A member 2): classic congenital adrenal hyperplasia due to 21-hydroxylase deficiency (OMIM:201910)
- EBP (EBP cholestenol delta-isomerase): X-linked chondrodysplasia punctata 2 (OMIM:302960)
- ENPP1 (ectonucleotide pyrophosphatase/phosphodiesterase 1): Pseudoxanthoma elasticum (ORPHA:758, occasional)
- EXTL3 (exostosin like glycosyltransferase 3): Skeletal dysplasia-T-cell immunodeficiency-developmental delay syndrome (ORPHA:508533, frequent)
- GDAP1 (ganglioside induced differentiation associated protein 1): Autosomal recessive Charcot-Marie-Tooth disease with hoarseness (ORPHA:101097, occasional)
- GJA1 (gap junction protein alpha 1): craniometaphyseal dysplasia, autosomal recessive (OMIM:218400)
- GLE1 (GLE1 RNA export mediator): lethal congenital contracture syndrome 1 (OMIM:253310)
- GP1BB (glycoprotein Ib platelet subunit beta): 22q11.2 deletion syndrome (ORPHA:567, occasional)
- HIRA (histone cell cycle regulator): 22q11.2 deletion syndrome (ORPHA:567, occasional)
- JMJD1C (jumonji domain containing 1C): 22q11.2 deletion syndrome (ORPHA:567, occasional)
- KLHL40 (kelch like family member 40): Severe congenital nemaline myopathy (ORPHA:171430, frequent)
- KLHL41 (kelch like family member 41): Intermediate nemaline myopathy (ORPHA:171433, frequent); Severe congenital nemaline myopathy (ORPHA:171430, frequent)
- LETM1 (leucine zipper and EF-hand containing transmembrane protein 1): Wolf-Hirschhorn syndrome (ORPHA:280, frequent)
- LMNA (lamin A/C): Hutchinson-Gilford progeria syndrome (ORPHA:740, occasional); Atypical Werner syndrome (ORPHA:79474, very frequent)
- LMOD3 (leiomodin 3): Severe congenital nemaline myopathy (ORPHA:171430, frequent)
- MAF (MAF bZIP transcription factor): Aymé-Gripp syndrome (ORPHA:1272, occasional)
- MAP2K2 (mitogen-activated protein kinase kinase 2): Neurofibromatosis-Noonan syndrome (ORPHA:638, frequent)
- MYSM1 (Myb like, SWIRM and MPN domains 1): Congenital progressive bone marrow failure-B-cell immunodeficiency-skeletal dysplasia syndrome (ORPHA:508542, occasional)
- NEB (nebulin): Intermediate nemaline myopathy (ORPHA:171433, frequent); Severe congenital nemaline myopathy (ORPHA:171430, frequent)
- NELFA (negative elongation factor complex member A): Wolf-Hirschhorn syndrome (ORPHA:280, frequent)
- NF1 (neurofibromin 1): Neurofibromatosis-Noonan syndrome (ORPHA:638, frequent)
- NOTCH3 (notch receptor 3): Infantile myofibromatosis (ORPHA:2591, frequent)
- NSD2 (nuclear receptor binding SET domain protein 2): Wolf-Hirschhorn syndrome (ORPHA:280, frequent)
- PDGFRB (platelet derived growth factor receptor beta): Infantile myofibromatosis (ORPHA:2591, frequent)
- PIGG (phosphatidylinositol glycan anchor biosynthesis class G (EMM blood group)): Wolf-Hirschhorn syndrome (ORPHA:280, frequent)
- RREB1 (ras responsive element binding protein 1): 22q11.2 deletion syndrome (ORPHA:567, occasional)
- SEC24C (SEC24 homolog C, COPII component): 22q11.2 deletion syndrome (ORPHA:567, occasional)
- SETBP1 (SET binding protein 1): Schinzel-Giedion syndrome (ORPHA:798, occasional)
- SFRP4 (secreted frizzled related protein 4): Pyle disease (OMIM:265900)
- SFTPB (surfactant protein B): Pediatric acute respiratory distress syndrome (ORPHA:685082, frequent)
- SFTPC (surfactant protein C): Pediatric acute respiratory distress syndrome (ORPHA:685082, frequent)
- SIM1 (SIM bHLH transcription factor 1): 6q16 microdeletion syndrome (ORPHA:171829, occasional)
- SLC17A5 (solute carrier family 17 member 5): free sialic acid storage disease, infantile form (OMIM:269920)
- SLC9A6 (solute carrier family 9 member A6): Christianson syndrome (ORPHA:85278, frequent)
- TBX1 (T-box transcription factor 1): 22q11.2 deletion syndrome (ORPHA:567, occasional)
- TPM3 (tropomyosin 3): Intermediate nemaline myopathy (ORPHA:171433, frequent)
- UFD1 (ubiquitin recognition factor in ER associated degradation 1): 22q11.2 deletion syndrome (ORPHA:567, occasional)
- VDR (vitamin D receptor): Hypocalcemic vitamin D-resistant rickets (ORPHA:93160, frequent)
- WRN (WRN RecQ like helicase): Werner syndrome (ORPHA:902, very frequent)
- ZMPSTE24 (zinc metallopeptidase STE24): Hutchinson-Gilford progeria syndrome (ORPHA:740, occasional)
